Relations of Homo sapiens PRR14 in MSigDB transcription factor motif sets, through Pathway Commons

PRR14 has its expression controlled by EBF2; HNF4A; LEF1; NR2F2; SP1; ZBTB14.